Organism: Drosophila melanogaster
Source: FlyEnrichr library GO Biological Process GeneRIF
Set type: genes linked to the term through PubMed papers that mention both

Genes (15):
- Akh (Adipokinetic hormone)
- Akt (Akt kinase)
- CCHa2 (CCHamide-2)
- CCHa2-R (CCHamide-2 receptor)
- ds (dachsous)
- Erk7 (Extracellularly regulated kinase 7)
- hh (hedgehog)
- Ilp2 (Insulin-like peptide 2)
- Ilp3 (Insulin-like peptide 3)
- nito (spenito)
- p53 (p53)
- SPARC (Secreted protein, acidic, cysteine-rich)
- spen (split ends)
- trbl (tribbles)
- wts (warts)

Gene list: larval fat body development (GO:0007504)
